Organism: Homo sapiens
Source: GenCC gene-disease validity submissions

Genes (1):
- SCO1 (synthesis of cytochrome C oxidase 1): moderate (autosomal recessive, Ambry Genetics); strong (autosomal recessive, Labcorp Genetics (formerly Invitae)) PMID:106362 PMID:11013136; strong (autosomal recessive, PanelApp Australia) PMID:11013136 PMID:19295170; definitive (autosomal recessive, G2P)

Disease: mitochondrial complex IV deficiency, nuclear type 4
Identifier: MONDO:0033636
